# muscular dystrophy-dystroglycanopathy type B5

Organism: Rattus norvegicus
Source: Alliance of Genome Resources disease annotations
Evidence codes: IEA electronic annotation

A congenital muscular dystrophy characterized by autosomal recessive inheritance of muscular dystrophy with variable penetrance of intellectual disability and structural brain abnormalities that has material basis in homozygous or compound heterozygous mutation in the FKRP gene on chromosome 19q13.3.

Associated genes (1):
- Fkrp (fukutin related protein): implicated via orthology, IEA based on FKRP (Hsa), Fkrp (Mmu)

Identifier: DOID:0110635
Synonyms: congenital muscular dystrophy 1C; congenital muscular dystrophy-dystroglycanopathy with or without impaired intellectual development, type B5; congenital muscular dystrophy, FKRP-related; MDC1C; MDDGB5; muscular dystrophy-dystroglycanopathy (congenital with or without impaired intellectual development), type B, 5
Parent terms: is a autosomal recessive disease; is a muscular dystrophy-dystroglycanopathy type B
